GO term: sulfur compound biosynthetic process
Species: Xenopus tropicalis
Database: Gene Ontology annotations
Description: The chemical reactions and pathways resulting in the formation of compounds that contain sulfur, such as the amino acids methionine and cysteine or the tripeptide glutathione.
Identifier: GO:0044272
Synonyms: sulfur compound anabolism; sulfur compound biosynthesis; sulfur compound formation; sulfur compound synthesis
Parent terms: is a sulfur compound metabolic process; is a biosynthetic process
Child terms with annotated genes: sulfur amino acid biosynthetic process (5); S-adenosylmethionine biosynthetic process (3); glutathione biosynthetic process (3); lipoate biosynthetic process (1); coenzyme A biosynthetic process (8); thiamine-containing compound biosynthetic process (1); alkanesulfonate biosynthetic process (3); 3'-phosphoadenosine 5'-phosphosulfate biosynthetic process (2); acyl-CoA biosynthetic process (21); leukotriene D4 biosynthetic process (1)
Aspect: biological process
Evidence codes: IEA electronic annotation

Genes annotated directly (1):
- cbs (cystathionine-beta-synthase): acts upstream of or within, IEA

Further genes annotated to more specific terms (47):
acaca, acacb, acly, acsl1, acsl5, acsl6, acss1, acss2, acss2.2, cdo1, coasy, csad, cth, dcakd, dlat, elovl1, elovl3, elovl4, elovl5, elovl6, elovl7, fmo3, gcdh, gclc, gclm,
ggt5, gss, lias, mat1a, mat2a, mat2b, MGC75760, mlycd, mthfr, mtr, pank1, pank2, pank3, pank4, papss1, papss2, pdha1, pdhb, pdhx, ppcdc, ppcs, tpk1
